Vipera aspis aspis: curated Gene Ontology annotations
Source: UniProt-GOA
Evidence codes: EXP inferred from experiment; IDA direct assay

growth factor activity (molecular function, GO:0008083)
- P83942 (Snake venom vascular endothelial growth factor toxin HF): enables, IDA PMID:14600159

toxin activity (molecular function, GO:0090729)
- P83942: enables, IDA PMID:14600159

vascular endothelial growth factor receptor binding (molecular function, GO:0005172)
- P83942: enables, IDA PMID:14600159

extracellular region (cellular component, GO:0005576)
- P83942: located in, IDA PMID:14600159; located in, EXP PMID:10512636

venom-mediated vasodilation (biological process, GO:0044551)
- P83942: involved in, IDA PMID:14600159
